GO term: tyrosine-tRNA ligase activity
Species: Candida tropicalis MYA-3404
Database: Gene Ontology annotations
Description: Catalysis of the reaction: L-tyrosine + ATP + tRNA(Tyr) = L-tyrosyl-tRNA(Tyr) + AMP + diphosphate + 2 H+.
Identifier: GO:0004831
Synonyms: tyrosyl-tRNA synthetase activity
Parent terms: is a aminoacyl-tRNA ligase activity
Aspect: molecular function
Evidence codes: IEA electronic annotation

Genes annotated directly (2):
- CTRG_02971 (tyrosine--tRNA ligase): enables, IEA
- TYS1 (tyrosine--tRNA ligase): enables, IEA
